Gene set: HCC1419
Species: Homo sapiens
Database: Harmonizome dataset Sanger Dependency Map Cancer Cell Line Proteomics
Description: cell line derived from Breast Carcinoma Tumour (Cell Model Passports, SIDM00882)
Link: https://cellmodelpassports.sanger.ac.uk/passports/SIDM00882
Set type: cell line
Association: gene-cell line associations by differential expression of genes across cell lines
Measurement: protein expression by mass spectrometry

Higher abundance (99):
YRDC PNPO ERBB2 CTSD YIPF6 KMT2A UAP1L1 UFL1 AP1G1 GALNT7 SEC16A KRT9 CRAT DDRGK1 MAPK3 LOC105376559 PRSS8 GOLGA1 ACSS1 STAU1 PPT1 FKBP2 CYB5R1 CHMP4C PRADC1
TMEM205 HGH1 FAT1 POU6F2 TTC19 BCAS1 NAPA IMPA1 DNAJC5 MIEN1 TOM1 UQCC2 ACOX3 BAZ1A GOLGB1 NUCB2 STX16 FASN RETSAT THEM6 TOM1L2 FANCI CALCOCO2 UPF3B RTN3
BCKDHA KIF13B USO1 REEP6 MIA3 PPWD1 CRIP1 SPAG1 ACADSB DPP7 MAGEA4 ECM1 POLD1 GOLGA2 STARD10 GFER ARHGEF1 LRRC59 CDK5RAP3 GCC1 TRIQK XYLT2 ACP2 UBE2Z DERL1
ERI3 CLU SLC12A2 ETFDH ERGIC1 ARFIP2 BET1L KRT15 QSOX1 TSR1 RAB3D ALDH4A1 TPD52L2 MOCS3 TRIM3 NEU1 AP1B1 BLVRB FERMT2 BAIAP2 NUF2 FAM8A1 ASAH1 PPP1R16A

Lower abundance (96):
PES1, DDX21, RFC2, AAAS, EMG1, CBX3, NOP16, LYAR, RRP1, SIN3A, ATPAF1, MATR3, RACGAP1, C12orf43, FEN1, DDX54, SPAG5, TCOF1, PPP2R5E, KMT2D, KRT20, GNL3L, DDX55, MRTO4, SRPK1,
IPO8, FOXK1, WDR74, FAM120C, NUP93, UCK2, MVB12B, SUZ12, SCAND3, DDX50, GEMIN5, RRP15, PHF6, CPSF7, SACK1D, CLP1, NOC4L, CCDC86, ZNF428, HNRNPH1, ESF1, RFC4, LBR, METAP1, NPM1,
UTP18, FGFR1OP2, PPAN, AIMP2, RIF1, NOL8, LOC105378759, PSMG2, DEK, NIFK, LOC101929355, RPS19P3, CCNYL1, PGK2, THOP1, ACP1, TRMU, HNRNPAB, NOLC1, C1orf174, FRG1, ADD1, NDUFAF3, SNORA49, ANKS6,
MBD1, KPNB1, ARID1A, CWF19L2, KDM3B, KRI1, MTHFD1L, TOP2A, QKI, ASMTL, BAZ1B, EXOSC6, VIS1, NCBP2, BTAF1, ACE, USP15, NDUFAF4, CBLL1, IGF2BP3, TICRR
